Organism: Rattus norvegicus
Source: Rat Genome Database disease ontology annotations
Evidence codes: ISO sequence orthology

Genes annotated directly (1):
- Kcnq1 (potassium voltage-gated channel subfamily Q member 1): ISO from CTD; ISO from ClinVar PMID:10560595 | susceptibility, ISO from OMIM

Disease: familial atrial fibrillation 3
A familial atrial fibrillation that has material basis in heterozygous mutation in the KCNQ1 gene on chromosome 11p15.5-p15.4.
Identifier: DOID:0061372
Synonyms: ATFB3
Parent terms: is a familial atrial fibrillation; is a autosomal dominant disease
